# increased embryo weight

Organism: Mus musculus
Source: Mouse Genome Informatics, Mammalian Phenotype annotations of single-gene genotypes

increase in the weight of an embryo compared to littermates or other controls (sensu Mus: up to E14, or the completion of organogenesis)

Genes whose perturbation gives this phenotype (1):
- Smarcc2 (SWI/SNF related BAF chromatin remodeling complex subunit C2): Smarcc2<tm1.2Stoy>/Smarcc2<tm1.2Stoy> PMID:23643363

Identifier: MP:0009430
Parent terms: is a increased embryo size
